Disease: autosomal recessive distal hereditary motor neuronopathy 1
Species: Homo sapiens
Database: Alliance of Genome Resources disease annotations
Description: A spinal muscular atrophy characterized by autosomal recessive inheritance of severe respiratory distress resulting from diaphragmatic paralysis that predominantly involves the upper limbs and distal muscles that has material basis in homozygous or compound heterozygous mutation in the IGHMBP2 gene on chromosome 11q13.
Identifier: DOID:0111064
Synonyms: autosomal recessive distal spinal muscular atrophy 1; autosomal recessive spinal muscular atrophy with respiratory distress; DHMN6; diaphragmatic spinal muscular atrophy; distal hereditary motor neuronopathy, autosomal recessive 1; distal hereditary motor neuronopathy, Harding type VI
Parent terms: is a autosomal recessive distal hereditary motor neuronopathy; is a newborn respiratory distress syndrome
Evidence codes: IAGP association of genotype and phenotype; IEA electronic annotation

Associated genes (1):
- IGHMBP2 (immunoglobulin mu DNA binding protein 2): implicated via orthology, IEA based on HCS1 (Sce), Ighmbp2 (Mmu) | implicated, IAGP PMID:11528396; IAGP
